Gene set: CLINT1
Species: Homo sapiens
Database: Harmonizome dataset NURSA Protein-Protein Interactions
Description: clathrin interactor 1. This gene encodes a protein with similarity to the epsin family of endocytic adapter proteins. The encoded protein interacts with clathrin, the adapter protein AP-1 and phosphoinositides. This protein may be involved in the formation of clathrin coated vesicles and trafficking between the trans-Golgi network and endosomes. Mutations in this gene are associated with a susceptibility to schizophrenia and psychotic disorders. Alternate splicing results in multiple transcript variants. [provided by RefSeq, Sep 2010] (NCBI Entrez Gene Database, 9685)
Link: http://www.ncbi.nlm.nih.gov/gene/9685
Set type: interacting protein
Association: protein-protein associations by co-occurrence of proteins in complexes recovered using IP-MS
Measurement: protein complex by immuno-precipitation followed by mass spectrometry

Genes (5):
TRIP11, QARS, CUL5, PLOD2, EIF4G3
